# S-adenosyl-L-methionine transmembrane transport

Organism: Drosophila melanogaster
Source: Gene Ontology annotations
Aspect: biological process
Evidence codes: IEA electronic annotation

The directed movement of S-adenosyl-L-methionine across a membrane.

Genes annotated directly (1):
- CG4743 (uncharacterized protein): involved in, IEA

Identifier: GO:1901962
Synonyms: S-adenosylmethionine transmembrane transport; SAM transmembrane transport
Parent terms: is a S-adenosyl-L-methionine transport; is a transmembrane transport
